# SDC4

Organism: Homo sapiens
Source: miEAA, miRTarBase mature

microRNAs (36):
hsa-miR-1-3p hsa-miR-124-3p hsa-miR-1321 hsa-miR-18a-5p hsa-miR-221-5p hsa-miR-31-5p hsa-miR-3202 hsa-miR-4252 hsa-miR-4476 hsa-miR-4493 hsa-miR-449b-3p hsa-miR-4691-3p hsa-miR-4717-5p hsa-miR-4733-3p hsa-miR-4739 hsa-miR-4753-5p hsa-miR-4756-5p hsa-miR-488-3p hsa-miR-500b-3p hsa-miR-548ac hsa-miR-548an hsa-miR-548as-3p hsa-miR-548bb-3p hsa-miR-548d-3p hsa-miR-548h-3p
hsa-miR-548z hsa-miR-5681a hsa-miR-6730-5p hsa-miR-6868-5p hsa-miR-6876-5p hsa-miR-7106-5p hsa-miR-7515 hsa-miR-766-5p hsa-miR-7974 hsa-miR-8073 hsa-miR-873-5p
